NPVF (Homo sapiens): relations recorded in MSigDB transcription factor motif sets

NPVF has its expression controlled by ALX1; ATP12A; BPTF; CDC5L; CDX2; CEBPA; FOXA1; FOXF2; FOXJ1; FOXL1; FOXO1; FOXO4; HLF; HOXA9; LEF1; LHX3; MEIS1; PAX2; PITX2; POU2F1; POU3F2; SRY; STAT1; STAT2; TEAD1.
NPVF has its expression controlled by TEF; TRAF4; VSX1; ZNF384.